Cell type: Erythroid cell, Aorta
Species: Mus musculus
Database: CellMarker 2.0
Cell Ontology: CL:0000232
Papers: Aortic heterogeneity across segments and under high fat/salt/glucose conditions at the single-cell level. National science review 2020 (PMID 34692110)
Tissue: Aorta
Condition: normal

Marker genes (3):
- Hba-a2 (hemoglobin alpha, adult chain 2): experiment (PMID 34692110)
- Hbb-bt (hemoglobin, beta adult t chain): experiment (PMID 34692110)
- Hba-a1 (hemoglobin alpha, adult chain 1): experiment (PMID 34692110)
